# L-ascorbate:sodium symporter activity

Organism: Macaca mulatta
Source: Gene Ontology annotations
Aspect: molecular function
Evidence codes: IBA biological aspect of ancestor; IEA electronic annotation

Enables the transfer of a solute or solutes from one side of a membrane to the other according to the reaction: L-ascorbate(out) + Na+(out) = L-ascorbate(in) + Na+(in).

Genes annotated directly (2):
- SLC23A1 (solute carrier family 23 member 1): enables, IBA; IEA
- SLC23A2 (solute carrier family 23 member 2): enables, IBA; IEA

Identifier: GO:0008520
Parent terms: is a organic acid:sodium symporter activity; is a carbohydrate:monoatomic cation symporter activity; is a monosaccharide transmembrane transporter activity; is a carboxylic acid transmembrane transporter activity
